Organism: Homo sapiens
Source: ChEA3 tissue library, innate immunity
Content: genes co-expressed with the factor in samples of this tissue

Co-expressed genes (300):
AGT, PKDCC, NT5C1A, CAP1, C3orf80, CYP19A1, DYNLT5, OTX1, BMP8B, ADAMTS15, COL9A2, FOXE1, NFYC, SPNS2, NKX2-4, RP11-726G23.10, CCL21, ZMPSTE24, DMRT2, RP11-550F7.1, TRPM8, MAGEB2, CSPG4P13, CTD-2620I22.2, DCAF12L1,
XAGE1A, ADAMTS8, PPT1, PPP1R2P4, XAGE1B, INAVA, GLUD2, TMTC1, NOMO1, PTGS1, PINLYP, ROBO4, ZFP69B, SHOX2, PCDHGA11, NKX6-1, PRR32, HMGA1P1, APOC2, RP11-685B14.3, VSIG2, AC255361.1, SPA17, YBX1, FOXL2,
SLC22A31, MLNR, ISM1, ZFP69, ERMAP, MAP3K7CL, SP9, SMAP2, P3H1, TBX18, ALX4, SQLE, BHLHE22, SHANK1, AR, RP11-201K10.3, YBX1P1, NTSR1, EXO5, HMGA1, PPFIBP1, CSPG4, ADCY8, ULBP2, RFX8,
LRRC3B, ABCC6, VAV3, PCM1, SLC20A1, CPNE2, CITED4, WIPF3, ENTR1P2, CARS1P2, FOXJ3, RP11-403I13.9, FAM91A3P, PABPC4, ZNF684, B4GALT3, BARX1, PCDHB6, MTSS1, NBPF4, SZT2, KNOP1P1, KRT18P32, PCDHB8, UCN2,
DMRT3, RGS13, PPCS, SATB2, NRGN, ERLIN2, LANCL3, PRR16, KCNIP2, OXCT2, KCNQ4, HSPB7, DPEP1, SLC20A2, TDO2, RLF, SPRY2, RPS6KA2, HMGN2P6, TRIT1, RP5-1052I5.2, ZNF117, GGTLC4P, KLHL38, KDM4A,
DUSP9, PEX5L, TWIST1, RAB11FIP5, CTPS1, SPATA31F3, PPIE, MSL3B, RP11-353N4.5, DUSP7, SYNJ2, ALKAL1, GPC3, ERMP1, SLC45A3, FOXD1, CD109, MEIOB, CMYA5, ULBP3, TMT1B, PCSK6, RIMS3, TMPRSS11F, DLX4,
HDAC9, SPATA31F2P, SASH1, NOMO3, TBL2, EI24, GIPC3, BNIP3P2, GABRR2, APBB1IP, NKX3-2, SPATA9, TRPC5OS, MYO1E, FAM86B3P, NOMO2, XRCC1, ITGA5, NBPF22P, HEYL, LIMS1, TUT7, HYDIN2, KIF17, ATP8B2,
C5AR2, S100A16, CDK6, RP11-488L18.4, MYEOV, RTL3, FBXO28, RARG, RADX, PHLDA1, TMEM215, CDC42SE1, NKAIN1P1, KRT12, DOCK10, PRAME, CARNS1, DUSP6, RP11-3J10.7, CDK20, CXADRP2, NOS2, WDR26, HMGN2P3, XK,
MFSD2B, VASP, STK10, HSPE1P3, MID1IP1, USP2, LASP1, BX842568.2, RP11-96J19.4, C6orf120, RASGRF1, CCDC144NL, PDE1B, ITGB7, HS2ST1, MMP14, TSPYL5, TTC29, NBPF6, RP11-889L3.4, A2M, SUN2, NANOGP3, DDIT4L, STATH,
COX6A1P2, TMEM61, TAF5L, FAM216B, RECK, RP11-388K12.3, LOXL4, CHSY1, FIBCD1, MCFD2, SRF, NOL6, HYOU1, TMEM184C, FXYD6P2, PCDH20, PSEN2, SACK1H, SLC39A14, SH3RF1, MARVELD1, SH3GLB1, SLC22A16, HDGF, FABP4,
IPCEF1, KRT17P3, RASA1, ARHGAP30, SPOCD1, ABHD17AP5, TNS3, TNNI3K, PACSIN2, PTGES3L-AARSD1, MEIS3P2, ZNF281, TACC2, GABRG2, PENK, WT1, DMRTA2, COL4A4, PRDX6, MBP, FABP5P7, MFSD2A, TREML1, RHBDF1, POLR3D,
SLC4A7, ADAM17, SLITRK4, FAR2, TRAM2, RPS3AP24, RP11-244F12.1, NID1, ME3, THAP12P3, RELL2, SSR2, ALCAM, INPP4B, MSN, AMY1C, RPL12P38, SLC25A24P2, IRGQ, SHC1, TRNP1, DOCK8, MAK16, RP11-740N7.4, OAF

Transcription factor: ZNF280A (zinc finger protein 280A)
